Organism: Homo sapiens
Source: Human Protein Atlas

Genes (576):
- RAB3C: (cell type enhanced, 300.7 nCPM)
- CLVS1: (cell type enhanced, 147.3 nCPM)
- DOCK11: (cell type enhanced, 244.0 nCPM)
- ZFR2: (cell type enhanced, 130.1 nCPM)
- ERICH3 (glutamate rich 3): (cell type enhanced, 141.6 nCPM)
- CACNA1H: (cell type enhanced, 59.3 nCPM)
- KLHL29: (cell type enhanced, 672.6 nCPM)
- ASIC4 (acid sensing ion channel subunit family member 4): (cell type enhanced, 98.4 nCPM)
- PURG: (cell type enhanced, 79.3 nCPM)
- LIN7A: (cell type enhanced, 237.1 nCPM)
- ZC3H12B: (cell type enhanced, 660.2 nCPM)
- NEXMIF: (cell type enhanced, 187.4 nCPM)
- PGAP1: (cell type enhanced, 375.0 nCPM)
- FAM227A: (cell type enhanced, 81.3 nCPM)
- DCLK3 (doublecortin like kinase 3): (cell type enhanced, 14.6 nCPM)
- MTUS2: (cell type enhanced, 830.5 nCPM)
- TVP23C-CDRT4 (TVP23C-CDRT4 readthrough): (cell type enhanced, 90.2 nCPM)
- DENND2A: (cell type enhanced, 373.5 nCPM)
- TTC3: (cell type enhanced, 1476.3 nCPM)
- SORCS3: (cell type enhanced, 147.2 nCPM)
- LRRC4B: (cell type enhanced, 50.5 nCPM)
- ST6GALNAC5: (cell type enhanced, 525.2 nCPM)
- STYK1 (STY kinase 1): (cell type enhanced, 49.0 nCPM)
- PCDH15: (cell type enhanced, 1040.0 nCPM)
- KCNC2: (cell type enhanced, 449.1 nCPM)
- NBEA: (cell type enhanced, 1417.0 nCPM)
- CCDC30: (cell type enhanced, 301.4 nCPM)
- ZDHHC11: (cell type enhanced, 73.6 nCPM)
- GABRG3: (cell type enhanced, 387.6 nCPM)
- SHTN1: (cell type enhanced, 499.3 nCPM)
- CELSR3: (cell type enhanced, 13.3 nCPM)
- HTR4: (cell type enhanced, 116.9 nCPM)
- SLC17A6: (group enriched, 65.4 nCPM)
- IRS4: (cell type enhanced, 84.7 nCPM)
- ENSG00000290316: (cell type enhanced, 14.7 nCPM)
- DNAJC6: (cell type enhanced, 256.5 nCPM)
- SCN3A: (cell type enhanced, 218.5 nCPM)
- DGKE: (cell type enhanced, 118.8 nCPM)
- NEGR1: (cell type enhanced, 1631.0 nCPM)
- ZNF454: (cell type enhanced, 22.5 nCPM)
- CNTLN: (cell type enhanced, 247.0 nCPM)
- SPECC1 (sperm antigen with calponin homology and coiled-coil domains 1): (cell type enhanced, 193.6 nCPM)
- CRMP1: (cell type enhanced, 124.2 nCPM)
- LMTK1: (cell type enhanced, 118.2 nCPM)
- TRAPPC9: (cell type enhanced, 886.2 nCPM)
- CFAP47: (cell type enhanced, 294.8 nCPM)
- ELMOD1: (cell type enhanced, 121.1 nCPM)
- CPE: (cell type enhanced, 1539.0 nCPM)
- ENSG00000285547: (cell type enhanced, 3.0 nCPM)
- ADD2: (cell type enhanced, 77.6 nCPM)
- CADPS2: (cell type enhanced, 723.5 nCPM)
- SAMD3: (cell type enhanced, 159.0 nCPM)
- TRHR: (group enriched, 14.0 nCPM)
- PCLO: (cell type enhanced, 865.3 nCPM)
- SAMD5: (cell type enhanced, 462.1 nCPM)
- GPR50: (cell type enriched, 4.3 nCPM)
- GHSR: (cell type enhanced, 5.8 nCPM)
- GABRA4: (cell type enhanced, 57.4 nCPM)
- AIM2: (cell type enhanced, 201.3 nCPM)
- ARMCX5-GPRASP2: (cell type enhanced, 4.3 nCPM)
- BAALC (BAALC binder of MAP3K1 and KLF4): (cell type enhanced, 117.3 nCPM)
- ICA1L (islet cell autoantigen 1 like): (cell type enhanced, 242.4 nCPM)
- SYT13: (cell type enhanced, 39.0 nCPM)
- SEZ6: (cell type enhanced, 20.1 nCPM)
- NTN5: (cell type enhanced, 8.1 nCPM)
- ZNF891: (cell type enhanced, 62.4 nCPM)
- RADX: (cell type enhanced, 100.2 nCPM)
- DMRTC1: (cell type enhanced, 2.1 nCPM)
- REPS1: (cell type enhanced, 451.6 nCPM)
- NMNAT2: (cell type enhanced, 266.6 nCPM)
- BRSK1: (cell type enhanced, 28.8 nCPM)
- SYN2: (cell type enhanced, 185.5 nCPM)
- SCN2A (sodium voltage-gated channel alpha subunit 2): (cell type enhanced, 214.7 nCPM)
- UNC80: (cell type enhanced, 786.5 nCPM)
- KCNN2: (cell type enhanced, 282.4 nCPM)
- SLC2A13: (cell type enhanced, 442.6 nCPM)
- IGIP: (cell type enhanced, 33.8 nCPM)
- ENSG00000279983: (cell type enhanced, 18.7 nCPM)
- METTL24: (cell type enhanced, 66.5 nCPM)
- TBC1D8B: (cell type enhanced, 81.4 nCPM)
- FKBP10: (cell type enhanced, 74.9 nCPM)
- SPRED3: (cell type enhanced, 12.0 nCPM)
- DENND5B: (cell type enhanced, 482.6 nCPM)
- ESR1: (cell type enhanced, 377.5 nCPM)
- SLC6A5: (cell type enhanced, 39.6 nCPM)
- ZNF536: (cell type enhanced, 394.3 nCPM)
- CACNA1D: (cell type enhanced, 420.6 nCPM)
- CHD5: (cell type enhanced, 169.5 nCPM)
- ADGRB3: (cell type enhanced, 1236.8 nCPM)
- SLC6A17 (solute carrier family 6 member 17): (cell type enhanced, 209.4 nCPM)
- XKR4: (cell type enhanced, 776.3 nCPM)
- BCAT1: (cell type enhanced, 234.4 nCPM)
- SPATA6L: (cell type enhanced, 269.7 nCPM)
- QSOX2: (cell type enhanced, 120.7 nCPM)
- ZIM2: (cell type enhanced, 30.8 nCPM)
- SRRM3: (cell type enhanced, 213.2 nCPM)
- C2CD5: (cell type enhanced, 317.8 nCPM)
- MARCHF11: (cell type enhanced, 142.7 nCPM)
- TNRC6A: (cell type enhanced, 998.1 nCPM)
- TEX15: (cell type enhanced, 44.9 nCPM)
- CNGA3: (cell type enhanced, 57.5 nCPM)
- TTC8: (cell type enhanced, 298.1 nCPM)
- CTNND2: (cell type enhanced, 776.6 nCPM)
- STUM: (cell type enhanced, 93.4 nCPM)
- NXPH1: (cell type enhanced, 246.5 nCPM)
- EML6 (EMAP like 6): (cell type enhanced, 175.7 nCPM)
- DNAJB5: (cell type enhanced, 18.9 nCPM)
- TMEM114: (cell type enhanced, 1.9 nCPM)
- NYAP1: (cell type enhanced, 29.2 nCPM)
- SPAG16: (cell type enhanced, 1280.6 nCPM)
- TSPEAR (thrombospondin type laminin G domain and EAR repeats): (cell type enhanced, 19.4 nCPM)
- DNER: (cell type enhanced, 234.7 nCPM)
- FAAH2: (cell type enhanced, 363.3 nCPM)
- NCAM1: (cell type enhanced, 552.0 nCPM)
- SULT4A1: (cell type enhanced, 22.1 nCPM)
- PCNX2: (cell type enhanced, 432.9 nCPM)
- DYNC1I1: (cell type enhanced, 653.6 nCPM)
- DNM3: (cell type enhanced, 833.8 nCPM)
- ANKRD36B: (cell type enhanced, 115.1 nCPM)
- ABHD6: (cell type enhanced, 85.3 nCPM)
- SYT11: (cell type enhanced, 80.3 nCPM)
- ELAPOR2: (cell type enhanced, 240.1 nCPM)
- RIMS2: (cell type enhanced, 3054.8 nCPM)
- SVOP (SV2 related protein): (cell type enhanced, 75.2 nCPM)
- WSCD1: (cell type enhanced, 51.6 nCPM)
- PSD: (cell type enhanced, 101.5 nCPM)
- CELF3: (cell type enhanced, 86.0 nCPM)
- TRPM3: (cell type enhanced, 3749.7 nCPM)
- ANGPT1: (cell type enhanced, 512.2 nCPM)
- MCF2L: (cell type enhanced, 253.6 nCPM)
- CROCC2: (cell type enhanced, 62.7 nCPM)
- NEUROD4: (cell type enhanced, 50.3 nCPM)
- RPS6KA2: (cell type enhanced, 1054.7 nCPM)
- IGSF1: (cell type enhanced, 119.6 nCPM)
- GNAS: (cell type enhanced, 4354.4 nCPM)
- SNAP91: (cell type enhanced, 378.1 nCPM)
- KIAA0319: (cell type enhanced, 85.9 nCPM)
- NRXN1: (cell type enhanced, 1179.4 nCPM)
- NALF1: (cell type enhanced, 6906.1 nCPM)
- KCND3: (cell type enhanced, 135.6 nCPM)
- POU6F1: (cell type enhanced, 52.4 nCPM)
- PRTFDC1: (cell type enhanced, 87.9 nCPM)
- RIPPLY2: (cell type enhanced, 8.9 nCPM)
- ARHGAP44: (cell type enhanced, 435.3 nCPM)
- SMO: (cell type enhanced, 33.7 nCPM)
- B4GALT6: (cell type enhanced, 136.2 nCPM)
- ELAPOR1: (cell type enhanced, 452.9 nCPM)
- SEC24D: (cell type enhanced, 336.1 nCPM)
- SV2C: (cell type enhanced, 129.0 nCPM)
- CRAMP1: (cell type enhanced, 14.2 nCPM)
- MYT1L: (cell type enhanced, 1427.3 nCPM)
- UVSSA: (cell type enhanced, 140.0 nCPM)
- RBFOX3: (group enriched, 410.5 nCPM)
- MAFIP: (cell type enhanced, 4.4 nCPM)
- CELF4: (cell type enhanced, 271.7 nCPM)
- MAN1C1: (cell type enhanced, 186.1 nCPM)
- KY: (cell type enhanced, 83.9 nCPM)
- SYT4: (cell type enhanced, 81.2 nCPM)
- DMRTC1B: (cell type enhanced, 4.2 nCPM)
- ASTN1: (cell type enhanced, 246.1 nCPM)
- ZSCAN31: (cell type enhanced, 65.8 nCPM)
- ZDHHC21 (zDHHC palmitoyltransferase 21): (cell type enhanced, 318.2 nCPM)
- PCDHGA1: (cell type enhanced, 21.0 nCPM)
- NELL2: (cell type enhanced, 445.2 nCPM)
- CADPS: (cell type enhanced, 1257.9 nCPM)
- SGCE: (cell type enhanced, 318.4 nCPM)
- PCDHB1 (protocadherin beta 1): (cell type enhanced, 2.3 nCPM)
- HIVEP3: (cell type enhanced, 519.5 nCPM)
- GLI2: (cell type enhanced, 87.1 nCPM)
- CEACAM16: (cell type enhanced, 1.5 nCPM)
- FANCL: (cell type enhanced, 236.5 nCPM)
- MMD2: (cell type enhanced, 155.6 nCPM)
- GNAO1: (cell type enhanced, 254.0 nCPM)
- FAM53A: (cell type enhanced, 34.7 nCPM)
- TBC1D31: (cell type enhanced, 67.9 nCPM)
- ZNF221: (cell type enhanced, 7.3 nCPM)
- TUB: (cell type enhanced, 116.6 nCPM)
- GNG4: (cell type enhanced, 175.0 nCPM)
- LRRC49: (cell type enhanced, 236.1 nCPM)
- SAMD12: (cell type enhanced, 978.2 nCPM)
- DNAH14: (cell type enhanced, 479.0 nCPM)
- CARMIL2: (cell type enhanced, 8.3 nCPM)
- LRP12: (cell type enhanced, 87.3 nCPM)
- EDEM3: (cell type enhanced, 246.4 nCPM)
- RGS8 (regulator of G protein signaling 8): (cell type enhanced, 36.7 nCPM)
- TMEM196: (cell type enhanced, 166.0 nCPM)
- ST8SIA3: (cell type enhanced, 46.9 nCPM)
- KNDC1: (cell type enhanced, 80.1 nCPM)
- PPFIA3: (cell type enhanced, 64.1 nCPM)
- GDAP1: (cell type enhanced, 334.6 nCPM)
- PCSK1N: (cell type enhanced, 528.0 nCPM)
- PKIA: (cell type enhanced, 202.5 nCPM)
- SLC6A15: (cell type enhanced, 163.9 nCPM)
- KCNH2: (cell type enhanced, 46.3 nCPM)
- ZNF25: (cell type enhanced, 68.8 nCPM)
- FOXK1: (cell type enhanced, 296.5 nCPM)
- FBXW8: (cell type enhanced, 196.0 nCPM)
- STX1A: (cell type enhanced, 38.1 nCPM)
- UNC5D: (cell type enhanced, 891.0 nCPM)
- INSM1: (cell type enhanced, 18.4 nCPM)
- RNF180: (cell type enhanced, 249.2 nCPM)
- CTXN3: (cell type enhanced, 7.3 nCPM)
- RIMBP2: (cell type enhanced, 857.7 nCPM)
- ANKH: (cell type enhanced, 614.0 nCPM)
- MAML3: (cell type enhanced, 1633.3 nCPM)
- PANO1: (cell type enhanced, 4.9 nCPM)
- SATL1: (cell type enhanced, 17.4 nCPM)
- CAMKK1: (cell type enhanced, 63.2 nCPM)
- RORA: (cell type enhanced, 3076.8 nCPM)
- COL6A6: (cell type enhanced, 265.2 nCPM)
- HMGCLL1: (cell type enhanced, 172.6 nCPM)
- CALY: (cell type enhanced, 153.5 nCPM)
- SLC7A14: (cell type enhanced, 54.8 nCPM)
- BET1: (cell type enhanced, 151.7 nCPM)
- STOX2 (storkhead box 2): (cell type enhanced, 724.7 nCPM)
- GALNT14 (polypeptide N-acetylgalactosaminyltransferase 14): (cell type enhanced, 310.3 nCPM)
- PVALEF: (cell type enhanced, 16.0 nCPM)
- SGSM1: (cell type enhanced, 310.0 nCPM)
- CDON: (cell type enhanced, 137.8 nCPM)
- MAP6: (cell type enhanced, 155.8 nCPM)
- TLE4: (cell type enhanced, 1586.6 nCPM)
- SIX6: (cell type enhanced, 46.1 nCPM)
- PPP2R2C: (cell type enhanced, 154.7 nCPM)
- APBA1: (cell type enhanced, 161.4 nCPM)
- SYP: (cell type enhanced, 103.5 nCPM)
- ENPP1 (ectonucleotide pyrophosphatase/phosphodiesterase 1): (cell type enhanced, 426.1 nCPM)
- TSHZ3: (cell type enhanced, 182.1 nCPM)
- CPLX2: (cell type enhanced, 74.6 nCPM)
- TRO (trophinin): (cell type enhanced, 21.3 nCPM)
- RGS17: (cell type enhanced, 100.1 nCPM)
- ZRANB2: (cell type enhanced, 677.4 nCPM)
- DIRAS1: (cell type enhanced, 11.8 nCPM)
- KCNIP3 (potassium voltage-gated channel interacting protein 3): (cell type enhanced, 43.3 nCPM)
- MYO15A: (cell type enhanced, 88.9 nCPM)
- HGSNAT: (cell type enhanced, 362.5 nCPM)
- PTPRD: (cell type enhanced, 1829.1 nCPM)
- TMEM200A: (cell type enhanced, 58.4 nCPM)
- ERC2: (cell type enhanced, 770.0 nCPM)
- GCK: (cell type enhanced, 31.9 nCPM)
- TBC1D32: (cell type enhanced, 355.8 nCPM)
- TP53BP1: (cell type enhanced, 329.4 nCPM)
- CERCAM: (cell type enhanced, 109.4 nCPM)
- CAMK2N2: (cell type enhanced, 18.9 nCPM)
- ASAH2B: (cell type enhanced, 25.7 nCPM)
- SHISAL1: (cell type enhanced, 21.4 nCPM)
- MTMR7: (cell type enhanced, 243.5 nCPM)
- ADGRV1: (cell type enhanced, 664.5 nCPM)
- ALPK3: (cell type enhanced, 193.5 nCPM)
- TRPC3: (cell type enhanced, 197.4 nCPM)
- NPAS4: (cell type enhanced, 21.6 nCPM)
- NME7: (cell type enhanced, 336.7 nCPM)
- CSRNP3: (cell type enhanced, 534.2 nCPM)
- STXBP1: (cell type enhanced, 382.5 nCPM)
- ATP1B3: (cell type enhanced, 1312.9 nCPM)
- PTPRN: (cell type enhanced, 112.2 nCPM)
- PANX2: (cell type enhanced, 37.0 nCPM)
- SOBP: (cell type enhanced, 399.9 nCPM)
- AHI1: (cell type enhanced, 2085.0 nCPM)
- TCEAL6: (cell type enhanced, 26.8 nCPM)
- DOCK3: (cell type enhanced, 508.7 nCPM)
- KSR2 (kinase suppressor of ras 2): (cell type enhanced, 1078.3 nCPM)
- ADAMTS2: (cell type enhanced, 107.0 nCPM)
- PPFIA2: (cell type enhanced, 448.1 nCPM)
- NOL4: (cell type enhanced, 567.9 nCPM)
- AGAP3: (cell type enhanced, 215.1 nCPM)
- CXXC4: (cell type enhanced, 102.9 nCPM)
- FAXC: (cell type enhanced, 59.0 nCPM)
- FMN1: (cell type enhanced, 412.1 nCPM)
- NRG1: (cell type enhanced, 7015.1 nCPM)
- KCNV1: (cell type enhanced, 2.1 nCPM)
- GPRIN1: (cell type enhanced, 9.0 nCPM)
- NAV3: (cell type enhanced, 2382.7 nCPM)
- PCDHA1 (protocadherin alpha 1): (cell type enhanced, 3.4 nCPM)
- PTPRN2: (cell type enhanced, 836.1 nCPM)
- MEI4 (meiotic double-stranded break formation protein 4): (cell type enhanced, 38.8 nCPM)
- ZNF157: (cell type enhanced, 7.7 nCPM)
- AMPH: (cell type enhanced, 256.2 nCPM)
- PGBD5: (cell type enhanced, 82.4 nCPM)
- PLPPR4: (cell type enhanced, 188.1 nCPM)
- RALYL: (cell type enhanced, 1565.3 nCPM)
- WNK2 (WNK lysine deficient protein kinase 2): (cell type enhanced, 352.7 nCPM)
- LRP1B: (cell type enhanced, 3235.0 nCPM)
- ZFP37: (cell type enhanced, 39.4 nCPM)
- SLC4A8: (cell type enhanced, 359.5 nCPM)
- KCND2: (cell type enhanced, 2549.4 nCPM)
- CHIC1: (cell type enhanced, 134.4 nCPM)
- EML5: (cell type enhanced, 245.5 nCPM)
- ROBO1: (cell type enhanced, 5760.6 nCPM)
- POTEF: (cell type enhanced, 12.8 nCPM)
- DOK7: (cell type enhanced, 33.1 nCPM)
- CNTN5: (cell type enhanced, 1223.4 nCPM)
- DPYSL5: (cell type enhanced, 95.1 nCPM)
- AFF3: (cell type enhanced, 1053.7 nCPM)
- JAKMIP3: (cell type enhanced, 67.3 nCPM)
- NAP1L2: (cell type enhanced, 17.4 nCPM)
- RNF150: (cell type enhanced, 1281.5 nCPM)
- DNAI1: (cell type enhanced, 95.2 nCPM)
- TAGLN3: (cell type enhanced, 36.4 nCPM)
- PKD1: (cell type enhanced, 121.7 nCPM)
- IL1RAPL1: (cell type enhanced, 684.7 nCPM)
- ACTL6B: (group enriched, 23.9 nCPM)
- THRB: (cell type enhanced, 770.9 nCPM)
- RGS7BP: (cell type enhanced, 58.2 nCPM)
- FBXO41 (F-box protein 41): (cell type enhanced, 20.6 nCPM)
- GPR63: (cell type enhanced, 30.5 nCPM)
- AGBL4: (cell type enhanced, 2467.3 nCPM)
- BICD1: (cell type enhanced, 599.9 nCPM)
- EPHA5: (cell type enhanced, 275.0 nCPM)
- ZNF540: (cell type enhanced, 132.5 nCPM)
- GABRB3: (cell type enhanced, 489.7 nCPM)
- CBARP: (cell type enhanced, 83.4 nCPM)
- MICU3: (cell type enhanced, 288.4 nCPM)
- ZDHHC11B: (cell type enhanced, 127.3 nCPM)
- MARCHF1: (cell type enhanced, 1336.2 nCPM)
- KIF1A: (cell type enhanced, 120.4 nCPM)
- NYAP2: (cell type enhanced, 155.4 nCPM)
- PLCXD3: (cell type enhanced, 447.5 nCPM)
- KCNH8: (cell type enhanced, 885.9 nCPM)
- PCDHB13: (cell type enhanced, 5.4 nCPM)
- NNAT: (cell type enhanced, 219.9 nCPM)
- PKNOX2 (PBX/knotted 1 homeobox 2): (cell type enhanced, 175.6 nCPM)
- C14orf39: (cell type enhanced, 216.5 nCPM)
- RTL1: (cell type enhanced, 10.7 nCPM)
- KCNJ5: (cell type enhanced, 39.5 nCPM)
- KCNJ3: (cell type enhanced, 642.9 nCPM)
- MTCL1: (cell type enhanced, 189.8 nCPM)
- KIAA0513: (cell type enhanced, 142.2 nCPM)
- ARK2C: (cell type enhanced, 84.0 nCPM)
- DSCAM (DS cell adhesion molecule): (cell type enhanced, 2491.5 nCPM)
- GALNT17 (polypeptide N-acetylgalactosaminyltransferase 17): (cell type enhanced, 759.3 nCPM)
- JPH4 (junctophilin 4): (cell type enhanced, 108.4 nCPM)
- CLVS2: (cell type enhanced, 56.1 nCPM)
- PCDHB3: (cell type enhanced, 4.4 nCPM)
- FBXL16: (cell type enhanced, 17.2 nCPM)
- GNAL (G protein subunit alpha L): (cell type enhanced, 576.7 nCPM)
- GRIP1: (cell type enhanced, 769.9 nCPM)
- RBFOX1: (cell type enhanced, 1931.7 nCPM)
- GLRB: (cell type enhanced, 55.1 nCPM)
- CACNB2: (cell type enhanced, 1636.8 nCPM)
- C14orf132: (cell type enhanced, 108.9 nCPM)
- COL19A1: (cell type enhanced, 152.7 nCPM)
- GPR6: (group enriched, 4.2 nCPM)
- MPDZ: (cell type enhanced, 336.0 nCPM)
- ZNF382: (cell type enhanced, 45.2 nCPM)
- CHST8: (cell type enhanced, 473.0 nCPM)
- RTL5 (retrotransposon Gag like 5): (cell type enhanced, 15.0 nCPM)
- ZNF521: (cell type enhanced, 273.4 nCPM)
- KHDRBS2: (cell type enhanced, 476.8 nCPM)
- RPS6KA6: (cell type enhanced, 135.7 nCPM)
- IGFL4: (cell type enhanced, 22.2 nCPM)
- TMEM132D: (cell type enhanced, 189.3 nCPM)
- PACRG: (cell type enhanced, 763.1 nCPM)
- ANKK1: (cell type enhanced, 10.9 nCPM)
- KCNT1: (cell type enhanced, 14.5 nCPM)
- ASAP2: (cell type enhanced, 534.7 nCPM)
- GPR135 (G protein-coupled receptor 135): (cell type enhanced, 46.6 nCPM)
- BRSK2: (cell type enhanced, 26.5 nCPM)
- GPRIN3: (cell type enhanced, 181.3 nCPM)
- AFF2: (cell type enhanced, 364.3 nCPM)
- HLCS: (cell type enhanced, 410.5 nCPM)
- PCDHB10: (cell type enhanced, 6.6 nCPM)
- DRD2: (cell type enhanced, 356.3 nCPM)
- R3HDM1: (cell type enhanced, 481.7 nCPM)
- CHGB: (cell type enhanced, 956.9 nCPM)
- PNPLA5: (cell type enhanced, 3.1 nCPM)
- NDST3: (cell type enhanced, 120.8 nCPM)
- WDR17: (cell type enhanced, 211.5 nCPM)
- GPR61: (cell type enhanced, 12.7 nCPM)
- TRIM9: (cell type enhanced, 169.3 nCPM)
- OPRD1: (cell type enhanced, 4.4 nCPM)
- AUTS2: (cell type enhanced, 2233.2 nCPM)
- KCNK12: (cell type enhanced, 49.9 nCPM)
- RNF212 (ring finger protein 212): (cell type enhanced, 68.1 nCPM)
- TBCEL-TECTA: (cell type enhanced, 2.8 nCPM)
- CADM3: (cell type enhanced, 45.7 nCPM)
- ATRNL1: (cell type enhanced, 544.3 nCPM)
- DGKI: (cell type enhanced, 505.5 nCPM)
- SSC5D: (cell type enhanced, 31.3 nCPM)
- TSHZ1: (cell type enhanced, 137.6 nCPM)
- TMEM178B: (cell type enhanced, 950.1 nCPM)
- SMPD3 (sphingomyelin phosphodiesterase 3): (cell type enhanced, 78.6 nCPM)
- OR3A2 (olfactory receptor family 3 subfamily A member 2): (cell type enhanced, 22.1 nCPM)
- ROBO2: (cell type enhanced, 1602.3 nCPM)
- CEP112: (cell type enhanced, 504.6 nCPM)
- HRK: (cell type enhanced, 28.2 nCPM)
- NIM1K: (cell type enhanced, 53.4 nCPM)
- CFAP95: (cell type enhanced, 106.4 nCPM)
- RGPD2: (cell type enhanced, 19.4 nCPM)
- ASB4: (cell type enhanced, 122.1 nCPM)
- HS6ST3: (cell type enhanced, 890.4 nCPM)
- EXOC1L: (cell type enhanced, 1.3 nCPM)
- CNTN4 (contactin 4): (cell type enhanced, 1420.6 nCPM)
- AL354822.1: (cell type enhanced, 5.5 nCPM)
- VWDE: (cell type enhanced, 179.7 nCPM)
- SIK2: (cell type enhanced, 942.5 nCPM)
- RPGRIP1L: (cell type enhanced, 94.8 nCPM)
- SHANK1: (cell type enhanced, 44.4 nCPM)
- MYEF2: (cell type enhanced, 374.8 nCPM)
- ZMAT1: (cell type enhanced, 211.4 nCPM)
- AP3B2: (cell type enhanced, 127.8 nCPM)
- KCNT2: (cell type enhanced, 322.9 nCPM)
- HTATSF1: (cell type enhanced, 324.9 nCPM)
- THSD7A: (cell type enhanced, 970.3 nCPM)
- PNMA2: (cell type enhanced, 29.9 nCPM)
- TNFRSF11A: (cell type enhanced, 64.2 nCPM)
- CHN1: (cell type enhanced, 384.5 nCPM)
- ARHGAP36 (Rho GTPase activating protein 36): (group enriched, 150.5 nCPM)
- ADAMTSL2: (cell type enhanced, 21.2 nCPM)
- GPR153: (cell type enhanced, 34.8 nCPM)
- EFR3B: (cell type enhanced, 125.1 nCPM)
- PDE10A: (cell type enhanced, 2978.6 nCPM)
- CACNA1B: (cell type enhanced, 262.2 nCPM)
- YPEL4: (cell type enhanced, 10.1 nCPM)
- RGPD8 (RANBP2 like and GRIP domain containing 8): (cell type enhanced, 40.9 nCPM)
- TMEM163: (cell type enhanced, 285.0 nCPM)
- CDK5R2: (cell type enhanced, 24.8 nCPM)
- NFASC: (cell type enhanced, 202.1 nCPM)
- CADM2: (cell type enhanced, 2383.8 nCPM)
- SNAP25: (cell type enhanced, 743.4 nCPM)
- CAPS2: (cell type enhanced, 264.8 nCPM)
- FBLN7: (cell type enhanced, 39.3 nCPM)
- VWC2L: (cell type enhanced, 91.1 nCPM)
- ZNF331: (cell type enhanced, 951.1 nCPM)
- HTR1F: (cell type enhanced, 1047.5 nCPM)
- ALK: (cell type enhanced, 1017.9 nCPM)
- ZNF10: (cell type enhanced, 31.6 nCPM)
- MARCHF4: (cell type enhanced, 120.2 nCPM)
- PAK3: (cell type enhanced, 1044.3 nCPM)
- RGPD6: (group enriched, 18.6 nCPM)
- GPR158 (G protein-coupled receptor 158): (cell type enhanced, 853.1 nCPM)
- IGFBPL1: (cell type enhanced, 14.2 nCPM)
- SLC27A2: (cell type enhanced, 101.7 nCPM)
- ZNF483: (cell type enhanced, 313.3 nCPM)
- PHKA1: (cell type enhanced, 123.5 nCPM)
- CERK: (cell type enhanced, 143.6 nCPM)
- KIAA0825: (cell type enhanced, 447.8 nCPM)
- RIMS1: (cell type enhanced, 1100.6 nCPM)
- LRCH2: (cell type enhanced, 65.0 nCPM)
- ZNF831: (cell type enhanced, 32.0 nCPM)
- SLC35G2: (cell type enhanced, 98.1 nCPM)
- SCN8A: (cell type enhanced, 245.8 nCPM)
- TMEM63C: (cell type enhanced, 38.3 nCPM)
- ANKRD34C: (cell type enhanced, 2.6 nCPM)
- GRIA2: (cell type enhanced, 491.6 nCPM)
- COL22A1: (cell type enhanced, 101.0 nCPM)
- GRIK2: (cell type enhanced, 1101.3 nCPM)
- SLC44A5: (cell type enhanced, 168.0 nCPM)
- PHF21B: (cell type enhanced, 305.2 nCPM)
- NACAD: (cell type enhanced, 12.2 nCPM)
- FRRS1L: (cell type enhanced, 128.6 nCPM)
- ENSG00000255835: (cell type enhanced, 9.4 nCPM)
- BBS9: (cell type enhanced, 1852.4 nCPM)
- AMER3: (cell type enhanced, 4.8 nCPM)
- EFNA5: (cell type enhanced, 946.3 nCPM)
- PLPPR5: (cell type enhanced, 137.2 nCPM)
- MAPK8IP2 (mitogen-activated protein kinase 8 interacting protein 2): (cell type enhanced, 19.2 nCPM)
- PER3: (cell type enhanced, 335.7 nCPM)
- GPR19: (cell type enhanced, 25.5 nCPM)
- RNF112 (ring finger protein 112): (cell type enhanced, 6.7 nCPM)
- TMPRSS7: (cell type enhanced, 5.8 nCPM)
- DGKB: (cell type enhanced, 262.2 nCPM)
- TMEM45A: (cell type enhanced, 112.7 nCPM)
- TOX2 (TOX high mobility group box family member 2): (cell type enhanced, 83.5 nCPM)
- SYT7: (cell type enhanced, 105.7 nCPM)
- PRMT9: (cell type enhanced, 208.6 nCPM)
- NALCN: (cell type enhanced, 453.9 nCPM)
- RUNX1T1: (cell type enhanced, 419.6 nCPM)
- PEX5L: (cell type enhanced, 437.3 nCPM)
- GPR139: (cell type enriched, 66.6 nCPM)
- TENM1: (cell type enhanced, 599.5 nCPM)
- NOVA2: (cell type enhanced, 23.8 nCPM)
- RNFT2: (cell type enhanced, 48.1 nCPM)
- WDR35: (cell type enhanced, 143.8 nCPM)
- ELAVL4: (cell type enhanced, 91.2 nCPM)
- ZNF511-PRAP1: (cell type enhanced, 26.0 nCPM)
- CEP126: (cell type enhanced, 308.8 nCPM)
- TMEM266: (cell type enhanced, 67.3 nCPM)
- TENM4: (cell type enhanced, 596.4 nCPM)
- GPR173: (cell type enhanced, 142.3 nCPM)
- FAM131A (family with sequence similarity 131 member A): (cell type enhanced, 85.7 nCPM)
- SYT10: (cell type enhanced, 151.3 nCPM)
- ADCY5 (adenylate cyclase 5): (cell type enhanced, 137.2 nCPM)
- STXBP5L: (cell type enhanced, 716.7 nCPM)
- FPGT-TNNI3K: (cell type enhanced, 1.4 nCPM)
- PRL: (cell type enriched, 22782.4 nCPM)
- ENSG00000249773: (cell type enhanced, 7.6 nCPM)
- BAIAP3: (cell type enhanced, 200.7 nCPM)
- SCN3B: (cell type enhanced, 178.4 nCPM)
- BEND4: (cell type enhanced, 18.2 nCPM)
- PABPC1L2B: (cell type enhanced, 1.3 nCPM)
- P3H3: (cell type enhanced, 37.9 nCPM)
- LONRF2: (cell type enhanced, 249.1 nCPM)
- SYT5: (cell type enhanced, 49.4 nCPM)
- PRR36: (cell type enhanced, 11.9 nCPM)
- CCDC92B: (cell type enhanced, 14.4 nCPM)
- REEP1: (cell type enhanced, 178.0 nCPM)
- PRDM5: (cell type enhanced, 167.1 nCPM)
- POU1F1: (group enriched, 376.7 nCPM)
- ATP8A2 (ATPase phospholipid transporting 8A2): (cell type enhanced, 936.6 nCPM)
- FMN2: (cell type enhanced, 507.7 nCPM)
- CYP46A1: (cell type enhanced, 64.9 nCPM)
- EPHB1: (cell type enhanced, 92.2 nCPM)
- JAKMIP2: (cell type enhanced, 218.6 nCPM)
- CTNNA2: (cell type enhanced, 1020.6 nCPM)
- PDZRN4: (cell type enhanced, 366.2 nCPM)
- KIF5C: (cell type enhanced, 158.1 nCPM)
- SPSB4 (splA/ryanodine receptor domain and SOCS box containing 4): (cell type enhanced, 74.8 nCPM)
- MGAT4C: (cell type enhanced, 221.0 nCPM)
- NLGN1 (neuroligin 1): (cell type enhanced, 2989.7 nCPM)
- TEX9: (cell type enhanced, 193.8 nCPM)
- TTBK1: (cell type enhanced, 37.1 nCPM)
- ERC1: (cell type enhanced, 1227.9 nCPM)
- LHFPL4: (cell type enhanced, 93.0 nCPM)
- SEZ6L2: (cell type enhanced, 122.6 nCPM)
- ZNF248: (cell type enhanced, 264.6 nCPM)
- OLFM2: (cell type enhanced, 77.8 nCPM)
- MAST1: (cell type enhanced, 62.9 nCPM)
- FOCAD: (cell type enhanced, 467.5 nCPM)
- NWD2 (NACHT and WD repeat domain containing 2): (cell type enhanced, 85.9 nCPM)
- ECEL1: (cell type enhanced, 9.0 nCPM)
- XKR7: (cell type enhanced, 18.4 nCPM)
- PDZD4 (PDZ domain containing 4): (cell type enhanced, 20.0 nCPM)
- TMEM130: (cell type enhanced, 140.7 nCPM)
- NRSN1: (cell type enhanced, 164.4 nCPM)
- TCEAL5 (transcription elongation factor A like 5): (cell type enhanced, 18.3 nCPM)
- NDST4: (group enriched, 31.0 nCPM)
- SCML4: (cell type enhanced, 150.3 nCPM)
- GRM5: (cell type enhanced, 291.9 nCPM)
- KCNJ6: (cell type enhanced, 228.1 nCPM)
- PCDHB12: (cell type enhanced, 7.6 nCPM)
- SOX6: (cell type enhanced, 969.7 nCPM)
- CNTN1: (cell type enhanced, 813.1 nCPM)
- PNMA8C: (cell type enhanced, 9.3 nCPM)
- LHFPL6: (cell type enhanced, 580.5 nCPM)
- WRN: (cell type enhanced, 462.6 nCPM)
- SYBU: (cell type enhanced, 414.9 nCPM)
- LRRTM4: (cell type enhanced, 1243.8 nCPM)
- PLAG1: (cell type enhanced, 105.7 nCPM)
- UNC13C: (cell type enhanced, 220.0 nCPM)
- ATCAY: (cell type enhanced, 72.4 nCPM)
- JPH3 (junctophilin 3): (cell type enhanced, 25.4 nCPM)
- GABRG2: (cell type enhanced, 81.9 nCPM)
- LOXHD1: (cell type enhanced, 74.4 nCPM)
- INA: (cell type enhanced, 36.8 nCPM)
- ZBED8: (cell type enhanced, 18.1 nCPM)
- LANCL1: (cell type enhanced, 221.7 nCPM)
- UNC13A: (cell type enhanced, 202.1 nCPM)
- NRCAM: (cell type enhanced, 703.3 nCPM)
- SYT17: (cell type enhanced, 129.4 nCPM)
- PRR5: (cell type enhanced, 26.3 nCPM)
- ZSWIM5: (cell type enhanced, 331.9 nCPM)
- RTN1: (cell type enhanced, 578.3 nCPM)
- BSN: (cell type enhanced, 68.0 nCPM)
- FBXO16: (cell type enhanced, 264.6 nCPM)
- OLFM1: (cell type enhanced, 64.0 nCPM)
- RUNDC3A: (cell type enhanced, 26.1 nCPM)
- OLFM3: (cell type enhanced, 136.4 nCPM)
- FAM171B: (cell type enhanced, 183.4 nCPM)
- CDH18: (cell type enhanced, 675.7 nCPM)
- SH3GL2: (cell type enhanced, 254.6 nCPM)
- FAM163A: (group enriched, 923.4 nCPM)
- ZNF667: (cell type enhanced, 113.0 nCPM)
- DRP2: (cell type enhanced, 10.1 nCPM)
- HECW2: (cell type enhanced, 243.1 nCPM)
- POT1: (cell type enhanced, 122.1 nCPM)
- DUSP26: (cell type enhanced, 29.7 nCPM)
- GAGE10: (cell type enhanced, 10.8 nCPM)
- SYT14: (cell type enhanced, 316.0 nCPM)
- CACNA2D1: (cell type enhanced, 786.9 nCPM)
- ZNF571: (cell type enhanced, 98.5 nCPM)
- GABRB1: (cell type enhanced, 476.8 nCPM)
- PRUNE2: (cell type enhanced, 684.2 nCPM)
- NPHP4: (cell type enhanced, 90.6 nCPM)
- FAM135B: (cell type enhanced, 230.7 nCPM)
- COG6: (cell type enhanced, 245.4 nCPM)
- DZIP3: (cell type enhanced, 269.6 nCPM)

Gene class: Elevated expression in Lactotrophs (cell type)
